Gene set: UBF1/2 26484160 Chip-Seq FIBROBLAST Human
Species: Homo sapiens
Database: Enrichr library ChEA 2022
Study: PMID:26484160
Set type: target genes near binding peaks of a transcription factor in ChIP experiments
Resource: https://maayanlab.cloud/chea3/

Genes (1583):
AADAC, AADACL2, AADACL4, AARS2, AASDHPPT, ABCA13, ABCA8, ABCB5, ABCC12, ABCC9, ABCE1, ABHD6, ABRA, ACACB, ACSL6, ACSS3, ACTBL2, ACTC1, ACTG1, ACTR3, ACVR1, ADAM2, ADAM22, ADAM28, ADAM7,
ADAMTS16, ADAMTS17, ADAMTS20, ADAMTS9, ADAMTSL1, ADAP2, ADCY3, ADCY7, ADH7, ADK, ADPRH, ADPRHL1, ADRA1A, ADRB1, AFF3, AFG2A, AGBL1, AGK, AGTR1, AGXT2, AHNAK, AJAP1, AKAP13, AKIRIN2, AKNA,
AKR1B1, AKR1C1, ALAS1, ALCAM, ALDH1A1, ALDH1A2, ALDH3A2, ALDH3B2, ALDH7A1, ALDOA, ALG10, ALG1L2, ALG8, ALMS1, ALPL, ALX4, ANAPC1, ANGPT1, ANK3, ANKFN1, ANKH, ANKRD1, ANKRD30A, ANKRD30B, ANKRD34C,
ANKRD50, ANKRD7, ANKRD9, ANLN, ANO1, ANO10, ANXA1, ANXA3, AP1AR, APAF1, APLF, APLNR, APOA1, APOA4, APOBEC4, AQP4, AREG, ARF4, ARFGEF1, ARHGAP1, ARHGAP10, ARHGAP24, ARHGAP29, ARHGEF12, ARHGEF18,
ARL1, ARPP21, ARSB, ASAH2, ASAP3, ASB14, ASNS, ATF6, ATM, ATOH1, ATP11A, ATP1A2, ATP6V0A4, ATP6V1H, ATRNL1, ATXN1, ATXN7L1, AUTS2, AWAT2, B3GALT1, B3GALT2, B3GNT6, B4GALNT2, BAMBI, BANK1,
BARX1, BASP1, BAZ1A, BAZ2B, BBS10, BBS4, BCAS3, BCL11A, BCL11B, BEGAIN, BICC1, BICD1, BIRC3, BLMH, BMP5, BMP6, BMP8A, BMS1, BNC1, BNIP3L, BPGM, BRD7, BTAF1, BUB3, C1D,
C1GALT1, C1GALT1C1, C1QTNF3, C1QTNF9, C8A, C8B, CA1, CA10, CA11, CACNA2D1, CACNG4, CADM1, CADM2, CAGE1, CALN1, CAMK1D, CAMK2D, CAMK4, CAP2, CAPG, CAPN13, CAPZA3, CARD11, CARD18, CASP7,
CASR, CBX1, CCDC112, CCDC120, CCDC149, CCDC68, CCDC7, CCDC81, CCDC85A, CCL1, CCL4L1, CCNB1, CCND2, CCNL1, CCPG1, CCR2, CD180, CD2AP, CD320, CD36, CD47, CDC14B, CDC42EP4, CDC42SE2, CDCA7,
CDH12, CDH20, CDH3, CDH6, CDK1, CDK5RAP2, CDKN2B, CDYL, CDYL2, CEACAM21, CEACAM5, CEBPD, CEBPE, CELA1, CELF2, CELF5, CEP192, CEP350, CEP57, CETN3, CFHR1, CFTR, CGA, CGRRF1, CH25H,
CHAD, CHD1, CHD5, CHMP1A, CHMP2B, CHRNA2, CHRNA5, CHRNB4, CHST9, CHSY1, CLDN10, CLDN23, CLEC16A, CLEC18C, CLEC4A, CLEC4C, CLIP4, CMTM7, CMTM8, CNBD1, CNGB1, CNKSR2, CNNM2, CNOT2, CNOT4,
CNTN3, CNTNAP4, COCH, COG3, COL21A1, COL27A1, COL4A1, COL8A2, COL9A1, COLEC11, COPS3, COQ2, CORO6, COX7B2, COX7C, CPEB2, CPEB3, CPNE3, CPNE4, CRABP1, CRADD, CREB3L1, CREB3L2, CRH, CRIM1,
CRISP1, CRISPLD1, CRLF2, CRTC1, CRY1, CSN3, CSNK1A1, CSNK1A1L, CSNK1G3, CSRNP3, CSRP2, CSTA, CSTF2T, CT45A3, CTBS, CTH, CTNNA3, CTNNB1, CTNND1, CTU2, CUBN, CUL1, CUL7, CUZD1, CWC25,
CWF19L2, CXCL12, CXCL13, CXCR4, CYB5R4, CYLC2, CYP26A1, CYP2A6, CYP4X1, CYP51A1, CYP7B1, DAB1, DACT1, DAGLA, DAPK1, DCAF12L1, DCAF4L2, DCAF7, DCBLD1, DCC, DCD, DCHS2, DCK, DCT, DDHD1,
DDI1, DDIT4L, DDX10, DDX47, DDX52, DEFB134, DENND2A, DENND4B, DENND5B, DGKI, DHRS1, DHRS12, DHRS3, DKK1, DKK2, DLC1, DLEU7, DLG3, DLX4, DLX6, DMAP1, DMD, DMP1, DNAH8, DNASE1L3,
DNHD1, DNM1L, DOCK3, DOCK7, DOCK9, DPF3, DPP10, DSC1, DSC3, DSCAML1, DSE, DSEL, DST, DTNBP1, DTWD2, DUSP14, DUSP6, DYM, DYNC1H1, DYSF, E2F7, EBI3, ECHDC3, ECM2, EDA2R,
EDAR, EDEM1, EED, EEF1E1, EEF2K, EEFSEC, EFHB, EFHC1, EFNA5, EGFR, EIF2AK4, EIF3E, EIF4A3, EIF4E, EIF4EBP1, EMP2, EN1, ENDOD1, ENTPD4, EOMES, EPB41L2, EPC2, EPHA2, EPHA6, EPHA7,
EPHB1, EPM2A, EPS15, EPS15L1, EPS8, EPSTI1, ESRRB, ESYT3, ETV1, EXOC3L2, EXTL2, F13A1, F13B, F2RL2, FAABTP, FABP2, FABP3, FABP5, FADS3, FAM110B, FAM120AOS, FAM151A, FAM163A, FAM167A, FAM170A,
FAM174A, FAM174B, FAM47C, FAM86B1, FAM86B2, FAM8A1, FANCL, FASLG, FBLIM1, FBXL17, FBXL7, FBXO4, FBXW4, FBXW7, FCGR2B, FERD3L, FGD4, FGF13, FGF14, FGF23, FGF5, FGF6, FGFR2, FGGY, FHDC1,
FHIT, FHL5, FIGN, FKBP15, FLT1, FLT3, FMNL1, FMR1NB, FOLH1, FOXD4L4, FOXJ2, FOXK1, FOXK2, FOXL2, FOXO1, FOXO3, FREM3, FRMD4B, FRMD7, FRMPD1, FRMPD4, FSD1L, FSIP1, FSTL4, FUBP1,
FUS, FUT6, FUT9, FZD1, G6PC2, GABARAP, GABBR2, GABRA2, GABRG1, GABRG3, GABRQ, GABRR3, GAD2, GADD45G, GADL1, GALC, GALNT13, GAP43, GAS7, GATA6, GBE1, GBP5, GCA, GCC1, GDF6,
GDF7, GEMIN8, GEN1, GFI1, GFRA1, GK2, GK5, GLIS3, GLRX, GLUL, GLYATL1, GLYATL3, GNAQ, GNG8, GNL2, GNPDA1, GNPDA2, GNS, GOLGA6L9, GOLGA8B, GOLGA8G, GORASP2, GPAM, GPBP1, GPBP1L1,
GPD1, GPHA2, GPR132, GPR151, GPR26, GPR4, GPR45, GPR52, GPR6, GPS1, GPX6, GRAMD1C, GREM1, GRHL1, GRIA4, GRID2, GRIK3, GRIK4, GRIN2A, GRIN3A, GRIP2, GRK5, GRSF1, GRXCR1, GSC,
GSX2, GTF2B, GTF2IRD2B, GTPBP3, GUCY1A2, GYG1, GZMA, GZMH, HADH, HAL, HCRTR2, HDAC6, HDDC2, HDX, HECA, HELQ, HERC1, HERC6, HGD, HHIP, HIF1A, HIVEP2, HLA-F, HLF, HMCN1,
HMG20A, HMGA2, HMGB4, HMGCLL1, HMGXB3, HOMER2, HOOK1, HOXB8, HOXC11, HOXC12, HPSE2, HRK, HS1BP3, HS3ST1, HSD17B11, HSD17B3, HSPA4L, HSPH1, HTR3A, HTR4, HTR7, HTRA3, HVCN1, IBTK, IER3IP1,
IFNA17, IFT70B, IGF1, IGFL4, IL10RA, IL16, IL17D, IL17F, IL18RAP, IL1B, IL1R2, IL2, IL20RB, IL21, IL2RA, IMMP2L, IMPDH1, IMPG1, IMPG2, INF2, ING1, INPP5F, INTS12, INTU, IPMK,
IQCB1, IQCF5, IQGAP2, IQSEC2, IREB2, IRX1, IRX5, ISL1, ISOC1, ITGA1, ITGA9, ITGAE, ITGAM, ITGB7, ITIH5, JAK1, JAKMIP2, JARID2, JMJD1C, JPH1, JRKL, JUN, KANK4, KBTBD3, KCNA3,
KCNA6, KCNAB1, KCNC2, KCND2, KCNH3, KCNH7, KCNH8, KCNIP4, KCNJ16, KCNJ2, KCNJ3, KCNK10, KCNK18, KCNMB4, KCNN2, KCNN4, KCNS3, KCNT2, KCNU1, KCTD1, KCTD15, KCTD16, KCTD6, KDM1A, KIAA0319,
KIAA1217, KIAA1328, KIAA1958, KIAA2013, KIDINS220, KIF1B, KIF7, KIFAP3, KIT, KITLG, KLF12, KLF4, KLF5, KLF9, KLHL1, KLHL26, KRT5, KRT82, L3MBTL4, LAMB4, LAMC2, LAMP1, LANCL2, LAPTM4B, LARP1B,
LASP1, LATS2, LCP1, LDLRAD3, LEF1, LEKR1, LENG1, LEP, LGALS12, LGALS14, LGR5, LHFPL4, LHX1, LHX4, LHX5, LHX8, LIG4, LIN28B, LIN7A, LINGO2, LIPC, LIPG, LIPM, LLPH, LMAN1,
LMO4, LMOD3, LMX1A, LNX1, LPAR1, LPAR2, LPIN1, LRBA, LRFN2, LRFN3, LRFN5, LRP3, LRP6, LRP8, LRPAP1, LRRC17, LRRC28, LRRC32, LRRC40, LRRC4C, LRRC7, LRRC70, LRRC8B, LRRFIP2, LRRIQ1,
LRRN3, LRRTM1, LRRTM3, LRTM1, LSAMP, LTBP1, LTV1, LUZP2, LY6G6F, LY86, LYPD6, LYRM2, LYRM4, LYSMD4, MAB21L2, MAML2, MAML3, MANF, MAP2K6, MAP3K1, MAP3K10, MAP3K7, MAP4K1, MAP7, MAPK10,
MAPK4, MAPRE3, MARK3, MAST4, MATN1, MAX, MBD3L2, MBIP, MBNL2, MBP, MC4R, MCHR2, MCM3, MCTP2, MDGA2, ME2, MED11, MED19, MEF2A, MEGF10, MEGF11, MEGF9, MEIS2, MFHAS1, MFSD11,
MGAT4C, MGAT5B, MGLL, MICA, MID1, MIPOL1, MLLT1, MLYCD, MMP1, MMP15, MMP16, MMP20, MOCS2, MOGAT2, MORC1, MPHOSPH10, MPHOSPH8, MPO, MPP1, MRFAP1, MRGPRX1, MRPL1, MRPL15, MRPL21, MRPL3,
MRPL33, MRPS10, MRPS11, MRPS30, MRPS33, MS4A6A, MSC, MSGN1, MSL3, MSRA, MTA1, MTNR1B, MTPAP, MTRR, MTX1, MUC15, MXRA7, MYB, MYC, MYH11, MYH3, MYL2, MYLIP, MYO3A, MYO3B,
MYO5B, MYOCD, MYOZ2, MYRIP, MYSM1, NAA15, NAA16, NACC1, NAGPA, NAPG, NCAM1, NCOA1, NCOA2, NCOA7, NDFIP1, NDRG2, NDST1, NDST4, NDUFB9, NDUFS3, NDUFS5, NEB, NEFL, NEO1, NFIB,
NFU1, NFYB, NGF, NHSL1, NIPBL, NKD1, NKIRAS1, NKX6-3, NLRP1, NMBR, NME2, NME7, NMI, NMNAT3, NNT, NOC3L, NOL4, NOL7, NOMO2, NOMO3, NOS2, NOTUM, NOVA2, NPL, NPS,
NR1H4, NR1I2, NR2F1, NR2F2, NR3C1, NR3C2, NR4A2, NR4A3, NRBF2, NRG4, NRP1, NRXN1, NRXN3, NSF, NSMCE2, NT5C1B, NTAN1, NTN1, NTRK3, NTS, NUBPL, NUDT9, NUFIP1, NUMB, OAF,
OGFRL1, OIP5, OIT3, OLFML2B, OMG, ONECUT1, OPA3, OPN5, OR10J1, OR1A1, OR2AE1, OR4A5, OR4C12, OR51Q1, OR51V1, OR52E6, OR56B1, OR56B4, OR5AC2, OR5B17, OR6Q1, OR6Y1, OR9Q1, ORMDL3, OSBPL8,
OSMR, OSR1, OTUD4, OTUD7A, P4HA2, PACS1, PAG1, PAH, PAIP2B, PAK6, PALM3, PANX1, PAPOLB, PAPOLG, PAPPA2, PAPSS1, PARP15, PARP4, PAX8, PBX1, PCCA, PCDH10, PCDH12, PCDH17, PCDH18,
PCGF5, PCOLCE2, PCSK6, PCYOX1, PDCL3, PDE3A, PDE5A, PDE6H, PDE7B, PDE8A, PDE8B, PDHB, PDHX, PDP1, PDSS2, PDXDC1, PFKFB4, PFN2, PGBD1, PGBD4, PGM2, PGM3, PGR, PGRMC1, PHACTR1,
PHC1, PHC2, PHF3, PHF8, PHGDH, PHLDA1, PHLPP2, PHTF2, PIK3C2G, PIK3CB, PIK3CG, PIK3R1, PITX1, PIWIL4, PJA2, PKN2, PKP2, PLA2G12B, PLA2G4A, PLA2G7, PLAC1, PLBD1, PLCL2, PLCXD3, PLEKHA5,
PLEKHA7, PLEKHG3, PLGLB2, PLOD2, PLVAP, PLXDC2, PLXNC1, PMP22, PNLIPRP3, PNMA2, PNOC, PNPLA8, POC5, PODN, POLQ, POLR1B, POM121C, POM121L12, POMZP3, POSTN, POU1F1, POU2F3, POU3F1, POU3F2, POU4F2,
POU5F2, PPARGC1A, PPIC, PPIP5K2, PPP1R12A, PPP2R2B, PPP2R2C, PPP2R5E, PRAMEF6, PRAMEF7, PRDM13, PRDM5, PRDM8, PRDX6, PRELID2, PRICKLE2, PRKAB2, PRKAR2A, PRKCB, PRKDC, PRL, PRLHR, PROS1, PRPF18, PRR22,
PRR23B, PRSS23, PRSS37, PRTFDC1, PRTG, PSAT1, PSD2, PSD3, PTAR1, PTBP2, PTGER2, PTGIR, PTGS2, PTK2B, PTN, PTPN11, PTPN2, PTPN4, PTPRB, PTPRF, PTPRK, PTPRM, PURA, PXK, PXN,
PYGL, RAB11FIP2, RAB11FIP4, RAB11FIP5, RAB20, RAB21, RAB32, RAB38, RAB3IP, RAB8A, RABEP2, RAD18, RAD23B, RAD51, RAF1, RALBP1, RALYL, RAP1GDS1, RAP2A, RAP2B, RAP2C, RASA1, RASA3, RASEF, RASGEF1B,
RASGRP2, RASGRP3, RASGRP4, RASL10B, RASL11A, RASL11B, RASSF6, RASSF8, RAVER2, RAX2, RBBP8, RBM20, RBM25, RBM28, RBM41, RBM43, RBMS2, RBMS3, RC3H1, RCBTB2, RCCD1, RCSD1, RDH14, RDM1, REEP1,
REEP2, REG3A, RELN, RERGL, RFC3, RFX2, RFX3, RFX4, RGL1, RGMA, RGPD5, RGS10, RGS13, RGS16, RGS2, RGS9, RHBDL2, RHO, RHOBTB1, RICTOR, RIMS1, RIOK2, RIT2, RNASEH1, RNASEL,
RND3, RNF133, RNF144A, RNF152, RNF169, RNF180, RNF182, RNF43, RNF8, RNLS, ROBO1, ROPN1, ROS1, RPA4, RPAP3, RPL10, RPL24, RPRM, RPS25, RPSA2, RPTOR, RREB1, RRM1, RSF1, RSPO3,
RTTN, RWDD3, RXRG, RYBP, RYK, S100A10, S100A12, SACK1A, SACK1B, SAE1, SAFB2, SAMD3, SAMD4A, SAMD5, SAP130, SAV1, SCAMP1, SCAPER, SCARA5, SCLT1, SCN5A, SCN7A, SCNN1G, SCOC, SDHAF2,
SEC23A, SEC61B, SECTM1, SEL1L, SEMA3C, SEMA3D, SEMA4D, SENP6, SENP8, SERINC1, SERP2, SERPINH1, SEZ6, SFMBT2, SFXN4, SGCG, SGK1, SH2B2, SH2D4B, SH2D5, SH3GL1, SH3TC2, SHISA6, SHOX2, SHROOM4,
SIGLEC15, SIKE1, SIM1, SIN3B, SIRT5, SIX3, SKA3, SKAP1, SKP1, SLAIN1, SLC10A2, SLC12A8, SLC16A5, SLC16A6, SLC16A7, SLC17A5, SLC17A6, SLC1A3, SLC1A4, SLC22A10, SLC22A12, SLC27A3, SLC38A3, SLC39A11, SLC39A9,
SLC43A1, SLC43A3, SLC45A2, SLC4A5, SLC4A7, SLC5A8, SLC5A9, SLC67A2, SLC6A5, SLC7A11, SLC7A13, SLCO1B1, SLCO6A1, SLIT2, SLN, SMAP1, SMARCD1, SMC2, SMG7, SMN2, SMO, SMUG1, SMURF2, SNF8, SNRNP27,
SNRPC, SNTB1, SNX12, SNX24, SNX32, SNX6, SOBP, SOCS1, SOCS2, SOCS6, SOD3, SORBS1, SOX1, SOX14, SOX9, SP3, SPACA3, SPAG9, SPARCL1, SPATA7, SPINK5, SPINK6, SPOP, SPOPL, SREBF1,
SRI, SRY, SS18, SSBP2, SSBP3, SSR3, SSTR1, ST3GAL3, ST8SIA1, ST8SIA6, STAC, STAC3, STAM, STEAP3, STK24, STK33, STMN4, STS, STT3B, STXBP5, SULT1C3, SULT2A1, SVIP, SVOP, SYN2,
SYNCRIP, SYNM, SYNPO, SYT1, SYT6, SYTL4, TACR1, TACR3, TAF1, TAF1B, TAF4B, TAOK1, TAOK2, TAS2R41, TBC1D3F, TBC1D4, TBCA, TBCEL, TBX18, TBX20, TBX3, TBX5, TCF4, TCF7L2, TCIRG1,
TCN1, TCP11, TEKT5, TERF1, TET2, TFCP2L1, TFE3, TFG, TFR2, TGFA, TGFBR2, TGFBR3, THEMIS, THNSL1, TICAM1, TLK1, TLR2, TLR4, TM2D3, TM6SF1, TM9SF3, TMC1, TMC5, TMCO5A, TMED5,
TMEFF1, TMEM100, TMEM123, TMEM135, TMEM150B, TMEM179, TMEM182, TMEM213, TMEM220, TMEM38B, TMEM41B, TMEM74, TMEM87B, TMEM89, TMEM97, TMTC2, TMTC3, TMX1, TMX3, TNFAIP8, TNFSF18, TNFSF8, TNIP3, TNKS2, TNPO3,
TOX, TP53TG3B, TPBG, TPCN2, TPK1, TRAFD1, TRIB1, TRIL, TRIM24, TRIM34, TRIM36, TRIM42, TRMT11, TRPA1, TRPC4, TRPC6, TRPC7, TRPM6, TRRAP, TSC22D1, TSHZ3, TSN, TSPAN14, TSPAN15, TSPYL5,
TTC21B, TTC39B, TTC7B, TTLL5, TTLL7, TUBB2A, TUBE1, TUSC3, TXNDC2, TXNRD1, TYW1B, UBA3, UBE2Q2, UBE2U, UBE2V2, UBE2Z, UBN2, UCHL1, UCHL5, UCK2, UCN, UGCG, UGGT2, UGT2B28, UGT8,
ULK4, UNC5B, UNC5D, UQCRFS1, USP3, USP45, USP46, USP47, USP8, USP9X, UST, UTRN, VAV3, VCL, VCX, VMA22, VNN1, VPS13C, VWA2, WDR1, WDR11, WDR31, WDR41, WDR87, WIF1,
WNK2, WNT2, WNT3, WNT5A, WSCD1, WT1, WTIP, WWOX, WWP1, XIRP2, XKR4, XPO6, XRRA1, XYLB, XYLT1, YPEL5, YWHAZ, ZBTB10, ZBTB24, ZCRB1, ZDHHC20, ZFAND3, ZFAND5, ZFHX4, ZFP3,
ZFPM2, ZFR, ZHX2, ZIC1, ZKSCAN4, ZMAT1, ZNF121, ZNF146, ZNF169, ZNF214, ZNF227, ZNF254, ZNF260, ZNF267, ZNF292, ZNF326, ZNF331, ZNF33B, ZNF423, ZNF429, ZNF43, ZNF431, ZNF438, ZNF462, ZNF469,
ZNF506, ZNF507, ZNF516, ZNF518A, ZNF528, ZNF532, ZNF558, ZNF566, ZNF608, ZNF609, ZNF613, ZNF638, ZNF646, ZNF648, ZNF679, ZNF704, ZNF709, ZNF711, ZNF714, ZNF746, ZNF750, ZNF770, ZNF778, ZNF780A, ZNF790,
ZNF800, ZNF92, ZNF99, ZNRF4, ZP2, ZPLD1, ZSWIM7, ZXDA
